Organism: Drosophila melanogaster
Source: FlyEnrichr library GO Biological Process GeneRIF
Set type: genes linked to the term through PubMed papers that mention both

Genes (22):
ap Arp1 Cdk1 dpp Egfr eve Fur1 jumu mol N ninaE Nlg4 osk p115 PIP4K Rab5 Rbfox1 robo2 scrib sli Su(H) tkv

Set: positive regulation of cellular protein metabolic process (GO:0032270)
